Organism: Mus musculus
Source: MSigDB 2026.2.Mm, Mammalian Phenotype Ontology

Members (643):
Ppme1, Cdkal1, Snorc, Klf15, Thrsp, Jak1, Srebf1, Itprid2, Gpr45, Ffar1, Kif12, Pm20d1, Chd7, Apoc1, Nepn, Slc25a13, Ces1g, Cxcl14, Tagap1, Chrm3, Echdc1, Bhmt, Hells, Prdx3, Ppargc1b,
Scd1, Wnt3a, Scp2, Slurp1, Dnajc2, Syne3, Dym, Xbp1, Saa3, Cavin1, Ins2, Marchf8, Hacl1, Cstb, Bbs2, D630045J12Rik, Slc38a10, Thsd7b, Ampd2, Pitpna, Larp6, Mir378a, Anxa3, Jund, G0s2,
Cbl, Iigp1c, Gpr12, Hoxa2, Abcg5, Rapgef3, Mgat4a, Nuak2, Lipe, Thrb, Cnpy2, Akr1b7, Sis, Mogat2, Pex11a, Crbn, Orm2, Nxph4, Apc, Pak6, Rnf7, Ces1d, Txnip, Ucp1, Slc27a5,
Cib2, Ube2b, Serpina12, Snx12, Il10, Ndufs1, Mpzl3, Nisch, Mir122, Mpc2, Apob, Cyp19a1, Lipg, Abca8b, Gm5127, Hrh1, Ilrun, Creb3, Retn, Grin2d, Ppargc1a, Glg1, Otc, Dennd5b, Adamts7,
Pdgfrb, Apom, Epx, Cpt1c, Gpr146, Ccnq, Cacna1b, Rrm2b, Ces2a, Ube3c, Mapk8ip1, Ints12, Fbxo10, Nxn, Agrp, Gt(ROSA)26Sor, Rbm20, Myo18b, Sesn2, Gnas, Dgat1, Steap4, Gpr61, Sln, Insig1,
Tra2b, Spp1, Mettl6, Cebpb, Pnpla7, Crispld2, Nkx2-3, Arhgef4, Ubash3a, Ostm1, Pmch, Inppl1, Nr1h4, Cyb561, Ccdc3, Trim13, 2010003K11Rik, Adipor2, Gm26330, Prkag2, Prkab1, Nr2c2, Mtfmt, Asic1, Aqp8,
G6pc1, Tgfa, Fabp6, Plin2, Trabd2b, Col9a2, Hkdc1, Pcdh15, Fmo5, C1qtnf5, Pck1, Elk4, Akt1, Mtarc1, Nos1, Tlr4, Slc25a24, Egr1, Hmgcs2, Fads1, Acot12, Opa3, Grhl3, Ppard, Gpr82,
Mysm1, Cidec, Msto1, Gcgr, Abcd3, Cav1, Padi4, Ptpn1, Aqp3, Ghr, Ercc1, Lactb, Slc39a8, Retreg3, Zdhhc4, Tm6sf2, Cog2, Aebp1, Prf1, Abca1, Csf2, Dbi, Pycr1, Hif1an, Lpcat3,
Acbd3, Wrn, Agtrap, Pygl, Arrdc3, Pycr2, Tmem41b, Ddhd2, Xdh, Apol6, Pnpla1, Sar1b, Inpp5k, Clock, Sirt7, Phrf1, Abhd5, Esrra, Acsl5, Aqp9, Arv1, Slc27a1, Lpin1, Mgll, Acacb,
Cdc20b, Ctsa, Ghrhr, Gna11, Kdm3a, Gramd1c, Angptl4, Sertad2, Nlrp3, Gk5, Ecscr, Rgs9, Dhtkd1, Sik2, Foxo1, Foxa1, Nr1d1, Kif18b, Angptl3, Ppp1r3b, Apoa4, Cidea, Atp8b1, Cyp4b1, Nqo1,
Pdzd8, Pnpla8, Gpihbp1, Nrxn2, Fgf23, Itgbl1, Osbpl11, Lyn, Igfbp3, Brd2, Hsd17b13, Slc35f6, Scd2, Hpn, Bmal1, Arid3a, Prkab2, Wac, Cat, Jakmip3, Lrp6, Atn1, Apobec1, Npc1l1, Csnk2a2,
Pparg, Hsd11b1, Ccdc92, Gck, C1qtnf12, Ppara, Mc4r, Nfic, Gm45837, Hnf4a, Abhd6, Scarb1, Tm9sf3, Hmgcr, mt-Tl1, Foxa2, Pla2g12b, Apoc2, Asxl1, Pde1a, Osbpl8, Sdc2, Enho, Col18a1, Acsm3,
Nfkbid, Pfas, Ncoa5, Ncoa3, Shld1, Tnf, Acot11, Nexmif, Gc, Rgn, Umod, Tnip1, Scrib, Rasal3, Neu2, Crebbp, Lamb2, Enam, Adipoq, Tmem167, Vcp, C2cd4b, Syk, Sec61a1, Zfp704,
Amacr, Mc3r, Exph5, Irs1, Ptcd1, Plaat3, Kctd1, Akt2, Sirt3, Ptpn11, Lipi, Pak1, Agpat2, Lcn2, Lrrfip1, Zc3h12c, Nwd1, Ucp3, Lcat, Nos3, Lpin3, Gpam, Abcg1, Kmt2b, Pax5,
Igf2bp2, Zbtb22, Insr, Slc22a18, Trpc2, Txndc5, Htr2c, Gfral, Nr3c1, Kcna6, Atp13a3, Phkb, Mta1, Pik3r1, Baat, Bscl2, Chka, Uox, Slc29a3, Stag1, Mfsd2a, Tmem237, Mlxipl, Cldn23, Grm3,
Hadh, Prlh, Lgals12, Ppa1, Aida, Bco2, Trappc9, Kiss1r, Snap25, Adipor1, Pcmt1, Reep1, Apoc4, Piezo2, Lypd3, Serpina3c, Tmem68, Alad, Acbd5, Dhcr24, Kif2c, Pdia6, Fto, Pttg1, Lipa,
Slc51a, Ccny, Gatm, Dnajc15, Slc37a4, Negr1, Rab28, Cldn12, Pik3c2g, Wdfy2, Dbnl, Pik3cb, Nadk2, Cd36, Bag3, Akp3, Msi2, Pitx3, Nr0b2, C1qtnf9, Ldlrap1, Lpl, Acot5, Pnpla3, Runx1t1,
Klb, Tnfaip1, Cep19, Ermn, Or4m1, Alms1, C3, Lncenc1, Abcg8, Lipc, Foxo6, Cisd2, Plvap, Mark4, Elovl6, Epm2a, Spart, C2cd5, Gars1, Sorbs1, Ceacam2, Prkcd, Ppp1r3c, Neil1, Colec10,
Lep, Lgals3, Fabp4, Apoe, Zfp750, Prox1, Plaat1, Wwox, Dll1, Mttp, Atp10a, Crhr2, C1qtnf1, Gucy2c, Pls3, Wrnip1, Plin5, Scube3, Entpd5, Ubr1, Abhd15, Tial1, Lmna, Tpcn2, Rras,
Apoa1, Soat2, Otud3, L3mbtl3, Prdx5, Nucks1, Abcb11, Nfasc, Cdk4, Serpine1, Ldlr, Ap4e1, Cap2, Gys2, Dgat2, Nsmce1, Cpe, Rnf10, Cnot3, Cenpo, Btbd16, Pax7, Muc2, Prkar2b, Mark2,
Col9a3, Ppp5c, Sox17, Gpr26, Rpl26, Ffar3, G6pc2, Khk, Oca2, Pde3b, Tsga13, Slc13a5, Iars1, Galnt2, Agtr2, Helz2, Farp2, Galr3, Crtc1, Mfsd1, Nos2, Nodal, Taco1, Plekhh1, Plagl2,
Pank1, Cebpa, Fam117b, Ahsg, Adcy10, Pex1, Boc, Npcd, Ncoa6, Ffar4, Psph, Trim37, Ttc39b, Ankrd26, Ninj2, Mia2, Phyh, Il17rc, Mstn, Adcyap1, Fabp1, Pcsk9, Apof, Pgrmc1, Dpp9,
Gprc6a, Mecp2, Acot13, Rab30, Ralgapa1, Sra1, Fads2, Ezh2, Cideb, Aldoc, Gstk1, Slc5a10, Rhobtb1, Xrcc5, Grin3b, Apoc3, Slc40a1, Sidt2, Lyplal1, Cyp27a1, Hint2, Raly, Nmu, Diaph3, Kbtbd2,
Fgf21, Zfp697, Il25, C1qtnf2, Hsd3b7, Sgms2, Fam234b, Tchp, Lmf1, Gm5134, Tars3, Serac1, Plscr3, Klhl5, Ska2, Prkg1, Sclt1, Usp20, Gnao1, Eci1, Plin4, Cacfd1, Cyth3, Ipo7, Osmr,
Irs2, Fam83g, Apoa5, Col4a5, Phb1, Adgrg6, Lepr, Lst1, Zeb1, Sik3, Sh3tc1, Col11a2, Slc25a47, Pnpla2, Angptl8, Stard10, Dusp1, Fhip2b, Wdr45, Pon3, Fgl1, Ccdc18, Snrk, Usp24, Lif,
Lpin2, Tlr5, Clps, Cacna2d3, Cth, Oma1, Vldlr, Ralgapa2, Socs2, Bbs5, Il21r, Zranb3, Rwdd1, Fabp3, Tbc1d22a, Slain2, Tub, Pck2

Set: MP_ABNORMAL_TRIGLYCERIDE_LEVEL
any anomaly in the concentration of triglyceride, a glycerol esterified at each of its three hydroxyl groups by a fatty acid; triglyceride is an important molecule for storage of fatty acids in adipose tissue
Exact source: MP:0000187
